# ketone body catabolic process

Organism: Caenorhabditis elegans
Source: Gene Ontology annotations
Aspect: biological process
Evidence codes: IEA electronic annotation; ISS sequence or structural similarity

The chemical reactions and pathways resulting in the breakdown of ketone bodies, any one of the three substances: acetoacetate, D-3-hydroxybutyrate (beta-hydroxybutyrate) or acetone. Ketone bodies can be used as an energy source as an alternative to glucose. Utilization of ketone bodies in peripheral tissues involves conversion of acetoacetate to acetoacetyl-CoA, which is then converted to two molecules of acetyl-CoA.

Genes annotated directly (2):
- C05C10.3 (putative succinyl-CoA:3-ketoacid coenzyme A transferase, mitochondrial): involved in, IEA
- hphd-1 (Hydroxyacid-oxoacid transhydrogenase, mitochondrial): involved in, ISS

Identifier: GO:0046952
Synonyms: ketolysis; ketone body breakdown; ketone body catabolism; ketone body degradation; utilization of ketone bodies
Parent terms: is a small molecule catabolic process; is a fatty acid derivative catabolic process
